Organism: Mus musculus
Source: MSigDB 2026.2.Mm, Mammalian Phenotype Ontology

Members (59):
Abl1, Adam17, Ahdc1, Alx1, Alx4, Barx2, Bcl11b, Chd7, Chuk, Cyp26b1, Dgkd, Dhrs3, Dsc1, Eda, Ednra, Egfr, Eya1, Fbxo11, Fbxw7, Fgf10, Fgfr2, Foxc1, Foxl2, Fras1, Frem1,
Gab1, Gli3, Grhl3, Grip1, Hmgb1, Inhbb, Jun, Lgr4, Limk2, Lmo4, Map3k1, Mkks, Nectin1, Nfib, Osr2, Pbx1, Plk2, Ppp1r13l, Prickle1, Rad23b, Raf1, Rock1, Runx2, Scrib, Six1,
Ski, Sox11, Spns2, Tbx10, Tcf7l1, Tgfa, Vangl2, Zfp462, Zfp750

Set: MP_EYELIDS_OPEN_AT_BIRTH
open eyes instead of closed at perinatal stage; failure of the upper and lower thin folds of skin and muscle that cover the exposed portion of the eye to fuse completely together during development and an individual is born with the eye(s) uncovered leading to degrees of injury and blindness
Exact source: MP:0001302
